Set: Respiratory Tract Diseases
Species: Homo sapiens
Database: Harmonizome dataset CTD Gene-Disease Associations
Link: http://ctdbase.org/detail.go?type=disease&acc=MESH:D012140
Set type: disease
Association: gene-disease associations by manual literature curation
Measurement: association by literature curation

Genes (647):
PEPD, TNF, IFNG, DAPK1, ALB, ACE, IL6, IL1B, FOS, CAT, NOS2, CXCL2, SOD2, GSTM1, NFKBIA, IL10, CXCL1, SOD1, TP53, ICAM1, CCL2, CCL3, CXCL8, TLR2, CXCL5,
GSR, MMP9, CCN2, TLR4, CCL11, TGFB1, IL1A, CASP3, HMOX1, NFE2L2, IL4, CYP1A1, VCAM1, NQO1, JUN, CYP2E1, GADD45A, CCL7, IL13, HSPA5, MAPK1, IGFBP3, PPARG, CYP1B1, IL12B,
PTGS2, CCL5, S100A4, SOCS3, GSTP1, DDIT3, CD14, CD44, NOS3, PTGS1, CKMT2, CASP9, OGG1, CCL4, CASP6, PCNA, GSTT1, CYBB, MYC, MT3, MAPK3, CCND1, MPO, RELA, SPP1,
CEBPB, EGFR, AHRR, DUSP1, MMP2, NOX4, CD47, HSPA1A, TNFSF10, MAPK8, COL1A1, MMP14, CYP1A2, CDKN1A, CYP3A4, PLA2G7, PTPRG, NR4A1, CSF2, FN1, HSPD1, ABCA1, FAS, CXCL3, VEGFA,
CRP, ANXA2, VEGFC, ANXA5, TGFA, GDF15, IL5, LEP, SAA3P, F3, TAC1, MGMT, TNFRSF1B, DZIP1, SCARB1, RGS17, NFKB1, CKS1B, CCNA2, CYCS, NRG1, GCLC, PLAU, HYDIN, ABCA5,
S100A9, BDNF, BIRC3, EDN1, SELP, ABCB1, CCL20, TNFRSF1A, HSPA8, GPX2, TIMP1, CASP7, BAX, HRAS, TNFRSF25, DKK1, MGST1, IL17A, IFI27, CLDN1, LAPTM5, LTF, NCF1, TH, WFDC2,
ATP11AUN, CD8A, AHR, KRAS, CCNE1, UGT1A6, MAPK9, APP, HMGB2, CCL22, CCL17, EYA4, FOSL1, SQSTM1, GCLM, EGR1, CYP2D6, EPHX1, ARG2, HSP90AA1, FGA, IL7, LMNA, SFRP2, ATF3,
CD86, IL2, MAPK14, GPX4, GFAP, INHBA, GRIN2B, MPRIP, MATK, BEX2, TRIM9, TRIM60, IL1R1, CSF3R, ALDH1A3, ECE1, MUC1, AGT, GADD45G, FGF9, AKT1, PRKCA, FABP7, PIK3R1, FLRT2,
MAP2K1, MMP1, TNFAIP3, GRIN1, SLC6A2, POU5F1, PTX3, SFTPD, PKIB, CYP11A1, CCNA1, PON1, IL18, TOP2A, PLAT, NRN1, AR, LBP, APOE, THBS1, MAF, IL34, STAT1, ADM, CLU,
TFRC, CCR5, GRK3, ANGPTL4, ITGAM, ADIPOQ, CCNB2, PECAM1, UHRF1, CD72, PRKD1, PPP1R15A, NTRK3, IL1RN, HSPA1B, BAK1, FXYD7, SLC2A13, PRDM16, DUSP5, CSF2RB, ZNF445, HSPB1, GSTA1, IL33R,
IL1R2, AREG, CXCL10, SNCA, NUPR1, PPBP, NRG2, SGCG, RUNX3, PLAUR, BID, CD38, MYD88, SERPINE1, LCN2, CTSB, GJA3, STING1, CCL19, ATF4, STAT3, TNFAIP6, CDKN2B, CAV1, ESR1,
SLC44A2, TF, KIF20A, SERPINB2, ANXA3, GRB14, H19, CHI3L1, TNFRSF10B, CCR2, SIRPA, MYOCD, CASP1, CCT2, ATF2, C3orf22, IVNS1ABP, ST6GALNAC5, TP53I11, GSTA4, PRDX6, CREB1, RYR2, H3-3B, CCN5,
GSS, GRIN2A, POLD1, ASTN2, CDK1, EIF2AK3, MT1A, PHLDA1, MT2A, MBP, NPR3, TMEFF2, ERBIN, MIR7-3HG, CASP4, AQP3, CD22, PAG1, TACR2, CTNNB1, ADCY8, DFFA, PTGER2, HCRTR1, LIG4,
NDC80, ADORA1, NGF, TGM1, KLF17, LARGE1, TFPI2, IL7R, CDKN2A, BIRC5, MFGE8, RPS6, CCNO, CXCL14, HBEGF, H2AX, IL24, HMOX2, CDKN1B, COPE, WAS, AFAP1, ARG1, BCL2, APCDD1L,
PF4, FGF2, RAD51, BIK, ZNF549, DEFB132, LINC00477, TRH, CDC20, HLA-DMA, OLR1, CCNB1, KRT18, F7, MUC5AC, GDAP1L1, PIP4K2A, DHX58, RASGRF1, SYP, BCL2L1, DUSP6, TERT, FTH1, FABP1,
ODC1, PRDX1, GRM2, MDM2, TXN, SPTBN1, CYP3A5, IER3, KIF23, RRM2, FGF12, GCNT3, EPHA4, H2AC13, CHAT, LTA, FKBP4, CFD, CTSK, MYCN, GPR150, CD177, GRAMD1A, CDH1, PBK,
NR1I2, SESN1, COL14A1, RAP1GAP, TBX21, SLC1A3, PROC, IFIT1, EDNRB, CHEK2, TNNT2, PRDM2, FBXO32, SLFN12L, MAOA, CFB, GRIA1, TIPARP, TFAM, PPP1R2, CENPF, CXCL16, CDC42BPA, UCP1, ADAMTS1,
IFNB1, BDKRB2, IKBKB, CCK, MME, AKT2, TTR, CXCR4, GSTA2, GPR137B, GSTM5, UBE4A, A4GALT, PTPRCAP, NHERF4, HSPA2, ITPR2, TXNRD1, BTG2, HMGCS1, GSTM3, MAPT, THBD, GJB7, ADAMTS5,
ACTB, ID2, NFIL3, GLIS1, UTF1, GPT, NUSAP1, GSTO1, SFTPA1, C3, SLC7A8, PMAIP1, BAG3, CASP8, CDKN2C, PDCD4, CX3CL1, NPPC, LY86, TIMP2, ALDH3A1, ARHGEF16, NEUROG3, RET, IRF6,
OXCT1, FABP5, SCD, CYP2C9, CXCL12, TMEM59L, BPIFA1, FIGNL1, PSMB6, GPRC5A, TNNC1, ACHE, HS3ST2, PRRT1, DSC3, TLX2, GAD1, KLF4, BTG1, CH25H, ERBB4, GLIPR1, ZNF585B, TSC22D3, NAT16,
GSK3B, RGS1, PDX1, NPY1R, IFNGR2, CDC6, HSPA4, ADRB2, CHAD, PIN4, GATA5, INHA, MMP8, MTOR, MRAS, RBPMS, IL2RB, AURKA, ESRP1, FGFRL1, NMBR, EPB41L1, HSPE1, CEP55, PAK1,
SFTPC, TP53INP1, DNAJB1, RAMP1, PLS3, ITGB2, CCR8, TMSB15A, CDK10, GSC, MKI67, OXTR, LAMA5, ASPH, OLFML3, KIF20B, ZBTB16, PLD4, KLK10, GPR78, XAGE2, JUNB, MATN3, MELK, SQLE,
APOA1, ELF3, BAD, P4HA1, EGR2, G6PD, TLR3, MIF, GJA1, EDNRA, HSD17B3, DCLK1, CDCA2, PSMB3, GNB1, LMCD1, PIK3CD, TFE3, LAIR1, RASEF, MCHR1, GALR1, TP53BP2, AKAP9, MICA,
TBXA2R, BCHE, RB1, PSMA4, PSRC1, MX1, MCL1, CPE, BDKRB1, FZD9, SERPINA3, SAA1, GRM7, NCAPG, BNIP3, ATP2A2, MIS18BP1, MIA, FAM221A, KLK15, ACTL9, CSH2, TCP10L, SFTPB, GLUL,
PPARGC1A, ALDH1A1, S100A8, IL3, HTRA1, PENK, TIMP3, STAT6, MTNR1A, ZIC3, RAB3C, SBSN, STAR, TACC3, APAF1, RHOA, BBC3, MIR21, BCL3, CABYR, CYBA, SV2B, CLCA2, TMEM47, HIF1A,
PLOD2, CDCA8, COL6A3, SCP2, CENPE, HOXA2, ZMYM3, GRIK3, BANP, CCNG1, SLC6A20, LILRB4, PGAM1, KEAP1, ENO3, DUOXA2, PAGE4, DBP, YWHAE, FPR1, HCLS1, CDCA3
